sleep disorder
Homo sapiens, Harmonizome dataset GWASdb SNP-Disease Associations

A disease of mental health that involves disruption of sleep patterns. (Human Disease Ontology, DOID_535)

Link: http://jjwanglab.org/gwasdb/gwasdb2/gwasdb2/go_trait/DOID:535
Set type: disease
Association: gene-disease associations by manual GWAS curation
Measurement: genetic association by data aggregation from genome-wide association and other genetic association studies

Genes (247):
MRPL24, CENPC, TAP2, GRIN2A, JAKMIP2, NOTCH4, FAM171A1, CCDC68, HLA-DQA2, OXR1, NPFFR2, ITGA3, CDKAL1, POLI, GPC5, JPH1, CTNND2, CSMD3, PHF20, TRIM9, CATSPER4, ACSS1, ELMO1, NOX4, MCC,
LOC100507377, ZYG11B, TMEM108, FOLR1, DNAH8, WDR48, NDST3, VAT1L, NKAIN3, SDK1, PRCP, HLA-DQA1, SUN5, MAGI1, C8orf34, RIT2, LYRM4, TIAM1, GRM8, TMEM131L, PYROXD2, MAP3K7, PALLD, FHOD3, FSTL5,
TF, ATG5, TCERG1, AGTR1, ANO3, PDE4B, ABCC9, GRM5, NRXN1, BCR, CA10, NKAIN2, GRID1, FOXP2, ASTN1, RBMS3, ATF6, UNC5D, VAV1, CTNNA2, KLF12, CYB5B, PSMA5, RNGTT, TANC2,
RAD50, VAV2, PPARA, SFRP1, SERAC1, NT5DC1, LOC339166, LINC00536, BTNL2, PIK3AP1, MICAL2, PDE4D, CACNG2, GLIS3, MDGA2, DDAH1, NOL4, ANTXR2, MRAS, HINT3, DCDC2C, DHODH, DCHS1, SLC14A2, DAP3,
GALNT14, VDR, FRMPD2, CDK8, BLMH, CEP112, DYNC2LI1, ADAMTSL3, MYRIP, UST, PRIMA1, CACNA1C, EYA1, GAREM1, SLC2A13, FAM169BP, CPQ, KCNAB1, NAALADL2, PLLP, CHODL, L3MBTL4, RBFOX1, MTUS2, SPINK13,
STK32A, CHRND, DPYD, FGF12, ADAMTS14, UBIAD1, FHIT, SERPINB5, WWOX, EBF3, SORCS3, NEDD4L, RYR2, GRID2, RNF157, DLGAP1, EGFLAM, CCDC102B, CORO2A, ALDH5A1, PIEZO2, TSBP1, HLA-DRA, ADARB2, CCDC184,
GPC6, PARVA, NEB, NDRG1, NPSR1, SPTBN1, NTN4, ING3, FZD2, PRSS56, TBC1D2, PIK3C2G, HABP2, HDAC9, HLA-DQB2, AMPH, PRKN, NWD2, LOC401324, DDX4, EPB41, SLC35F3, RSRC1, FLVCR2, RFC5,
EPHB1, VTA1, OPCML, TSHZ2, SHC4, KCNMA1, NCOA7, EDNRA, SHKBP1, HERC6, CDADC1, ZNF365, POM121C, PDE7B, ARHGEF37, LOC100294145, BARX2, SWAP70, ITCH, TBL1XR1, GABRG3, HOXD-AS2, ASIC2, LARGE2, GRK4,
TOGARAM2, TMEM165, PPAN, NPAS2, TNFRSF1A, KALRN, TENM2, HLA-F-AS1, FGF10, FRY, AK5, SERPING1, NXPH1, CILP, DENND3, DPP10, NUP37, TMEM132B, SLC28A3, STIM1, HLA-DQB1, SLC18A2, HS6ST3, ALKBH8, FXN,
AKAP6, NFRKB, AGBL1, TAP1, SNX29, CHKB-CPT1B, PIK3IP1, FREM2, LRRC4C, MAPT-AS1, COLGALT1, LRRN1, NCKAP5, UBXN2B, LOC285692, PREX1, CFAP69, PTPA, LAMA1, HAL, SLC2A9, SNX6
